Organism: Homo sapiens
Source: Harmonizome dataset GAD Gene-Disease Associations
Set type: disease
Association: gene-disease associations curated from genetic association studies
Measurement: genetic association by data aggregation from genome-wide association and other genetic association studies

Genes (10):
A2M, ACE, CFH, CKB, IL1A, LRP6, MGST1, PLEKHA1, VEGFA, VLDLR

Gene set: macular degeneration, age-related
